# Mouse 276 CA1-ProS

Organism: Mus musculus
Source: Enrichr library Allen Brain Atlas 10x scRNA 2021
Set type: marker genes of a cell type
Resource: https://portal.brain-map.org/

Up-regulated or higher (42):
Adk, Ak4, Hap1, Ar, Babam2, Blcap, Ccnd1, Dio3, Doc2b, Efnb2, Fam8a1, Fbxo38, Gm44511, Jun, Kcng1, Kctd4, Kdm6a, Ksr1, Lifr, Lrig2, Mamld1, Map2k6, Mettl23, Msmo1, Mtfp1,
Phip, Pofut1, Ralgps2, Ranbp17, Rph3al, Rspo3, Shtn1, Snrpn, Tead1, Thoc2, Tspan9, Unc5a, Upf2, Usp40, Wdr6, Xist, Zmym1

Down-regulated or lower (11):
Hdac9, Asap1, Cacng2, Rph3a, Kcnh7, Mef2c, Ddx3y, Chrm3, Spock1, Ncald, Tspan5
